Organism: Homo sapiens
Source: Enrichr library Jensen COMPARTMENTS
Set type: proteins located in a subcellular compartment
Resource: http://compartments.jensenlab.org/

Genes (95):
GRIK3 GDF7 PICK1 EFNB3 RAB3A GRID2 FGF8 PFN1 SLC30A3 EGR1 ZIC1 SERPINB3 BMP6 CAMK4 CACNA1H ANKS1B MARCHF7 ULK1 ANXA7 SLC17A7 PROX1 LARGE-AS1 RIMS1 BACE1 SYN3
CA13 NTM KARS1 GRIK5 SRGAP1 DBN1 OLIG2 SYNPR PDYN GRIK2 KCNC1 KCNQ2 SCN11A DLG4 CYLD RPH3A GAP43 SST SLC32A1 ATP1B2 DOCK1 SLC17A6 XK GRM7 GRM2
PDE1C SCN10A LSAMP BDNF MAPRE3 ULK3 CLCN3 CCK KCNC3 UNC13A PI4K2A SCN2A BSN NEUROD2 SLC1A3 KCNA1 OPCML SERPINB4 VLDLR ZIC2 CALB2 CNTN2 PITPNM1 LRP8 SYNGAP1
VTI1B VAMP7 PVALB GRIK1 PITPNM2 RAB40AL NRN1 NCK2 PAX2 GRM1 BTC NTRK2 PHF1 KCNAB1 POLE SP8 MEIS1 EIF4G2 CALB1 UNC13B

Set: Dentate gyrus mossy fiber
